# somite specification

Organism: Macaca mulatta
Source: Gene Ontology annotations
Aspect: biological process
Evidence codes: IEA electronic annotation

The process in which individual somites establish identity during embryogenesis.

Genes annotated directly (1):
- COBL (cordon-bleu WH2 repeat protein): involved in, IEA

Identifier: GO:0001757
Parent terms: is a segment specification; is a embryonic pattern specification; part of somitogenesis
